# single-stranded DNA helicase activity

Organism: Mus musculus
Source: Gene Ontology annotations
Aspect: molecular function
Evidence codes: IBA biological aspect of ancestor; IEA electronic annotation; ISO sequence orthology; ISS sequence or structural similarity

Catalysis of the reaction: ATP + H2O = ADP + phosphate, in the presence of single-stranded DNA; drives the unwinding of a DNA helix.

Genes annotated directly (8):
- Chtf18 (CTF18, chromosome transmission fidelity factor 18): contributes to, ISS; IBA; ISO
- Dna2 (DNA replication helicase/nuclease 2): enables, ISS; ISO
- Helb (helicase (DNA) B): enables, IBA; IEA; ISO
- Helq (helicase, POLQ-like): enables, IBA; ISO PMID:11751861
- Pif1 (PIF1 5'-to-3' DNA helicase): enables, ISO
- Polq (polymerase (DNA directed), theta): enables, IEA; ISO
- Rad51 (RAD51 recombinase): enables, ISO
- Wrnip1 (Werner helicase interacting protein 1): enables, IBA

Genes annotated directly: contributes to, IBA (7):
- Mcm7 (minichromosome maintenance complex component 7)
- Mcm8 (minichromosome maintenance 8 homologous recombination repair factor)
- Mcm2 (minichromosome maintenance complex component 2)
- Mcm5 (minichromosome maintenance complex component 5)
- Mcm9 (minichromosome maintenance 9 homologous recombination repair factor)
- Mcm3 (minichromosome maintenance complex component 3)
- Mcm4 (minichromosome maintenance complex component 4)

Genes annotated directly: contributes to, ISS; IEA; ISO (6):
Chtf8, Dscc1, Rfc2, Rfc3, Rfc4, Rfc5

Further genes annotated to more specific terms (2):
- Dhx9 (DExH-box helicase 9)
- Mcm6 (minichromosome maintenance complex component 6)

Identifier: GO:0017116
Synonyms: single-stranded DNA-dependent ATP-dependent DNA helicase activity; single-stranded DNA-dependent ATPase activity; ssDNA-dependent ATP-dependent DNA helicase activity; ssDNA-dependent ATPase activity
Parent terms: is a DNA helicase activity
Child terms with annotated genes: single-stranded 3'-5' DNA helicase activity (3)
